# regulation of smooth muscle cell proliferation

Organism: Homo sapiens
Source: Harmonizome dataset GO Biological Process Annotations 2023
Set type: biological process
Association: gene-biological process associations from curated gene annotations
Measurement: association by literature curation

Any process that modulates the frequency, rate or extent of smooth muscle cell proliferation. (Gene Ontology, GO_0048660)

Genes (55):
TNFAIP3, PDGFB, CTNNB1, THBS1, CX3CL1, HDAC1, IL6R, EREG, NDRG4, CCL5, IL12A, ELANE, STAT1, BMP4, PTGIR, RBPMS2, IGFBP3, BMPR2, ELN, AKT1, PDGFRB, XRCC5, TCF7L2, ANG, PHB1,
HMOX1, IGF1, IL18, TNF, IGFBP5, XRCC6, SERPINF2, OGN, PPARG, PPARGC1A, APOD, EDN1, NR4A3, MFN2, IFNG, CCN4, IL12B, ID2, TGFB1, IL6, NOX1, BMP2, HES5, AIF1, APOE,
VIP, TRIB1, CDH13, FOXP1, PRKDC

Link: http://amigo.geneontology.org/amigo/term/GO_0048660
